Organism: Schizosaccharomyces pombe
Source: PomBase single-locus phenotype annotations

Genes whose perturbation gives this phenotype (4):
- cdc12 (cytokinetic formin Cdc12): cdc12-112 (amino_acid_mutation, Not assayed or wild type, microscopy) PMID:12214236
- cdc3 (profilin): cdc3-313 (unknown, Not assayed or wild type, microscopy) PMID:12214236
- wsp1 (actin assembly factor): wsp1delta (deletion, microscopy) PMID:12214236
- arp3 (ARP2/3 actin-organizing complex actin-related protein subunit Arp3): arp3-c1 (amino_acid_mutation, Not assayed or wild type, microscopy) PMID:12214236

Phenotype: decreased actin filament depolymerization involved in actomyosin contractile ring assembly
A cellular process phenotype observed in the vegetative growth phase of the life cycle in which actin filament polymerization, i.e. the addition of actin monomers to a filament, occurs to a lower extent than normal as part of contractile ring assembly during cytokinesis.
Identifier: FYPO:0007060
Synonyms: decreased actin filament depolymerisation involved in actomyosin contractile ring assembly; decreased actin filament depolymerization involved in actomyosin contractile ring assembly during vegetative growth; decreased actin filament depolymerization involved in mitotic actomyosin contractile ring assembly; reduced actin filament depolymerization involved in actomyosin contractile ring assembly
Parent terms: is a abnormal actin filament organization during vegetative growth
